Abnormal breast morphology
Homo sapiens, Human Phenotype Ontology gene annotations

Any anomaly of the structure of the breast.

Identifier: HP:0031093
Parent terms: is a Abnormality of the breast
Child terms with annotated genes: Gynecomastia (99); Abnormal nipple morphology (277); Aplasia/Hypoplasia of the breasts (75); Breast hypertrophy (1); Abnormal areolar morphology (4); Breast mass (1); Neoplasm of the breast (93)
Further genes annotated only to more specific terms: 463

Genes with this phenotype in their diseases (1):
- IKBKG (inhibitor of nuclear factor kappa B kinase regulatory subunit gamma): Incontinentia pigmenti (ORPHA:464, occasional)
